# Metoclopramide

Organism: Homo sapiens
Source: Enrichr library MAGMA Drugs and Diseases
Set type: genes mapped to variants associated with a trait
Resource: https://github.com/nybell/drugsets/tree/main/DATA/GENESETS

Genes (14):
- HTR4 (5-hydroxytryptamine receptor 4)
- G6PD (glucose-6-phosphate dehydrogenase)
- HTR3A (5-hydroxytryptamine receptor 3A)
- CYB5R2 (cytochrome b5 reductase 2)
- CYB5R1 (cytochrome b5 reductase 1)
- CYP1A2 (cytochrome P450 family 1 subfamily A member 2)
- CYB5R4 (cytochrome b5 reductase 4)
- IL2 (interleukin 2)
- CYB5R3 (cytochrome b5 reductase 3)
- DRD2 (dopamine receptor D2)
- CYP2D6 (cytochrome P450 family 2 subfamily D member 6 (gene/pseudogene))
- CYP11B2 (cytochrome P450 family 11 subfamily B member 2)
- HTR3B (5-hydroxytryptamine receptor 3B)
- CHRM1 (cholinergic receptor muscarinic 1)
